Organism: Canis lupus familiaris
Source: Gene Ontology annotations
Aspect: molecular function
Evidence codes: IBA biological aspect of ancestor; IEA electronic annotation

Genes annotated directly (2):
- IL6ST (interleukin 6 cytokine family signal transducer): enables, IEA
- IL6R (interleukin 6 receptor): enables, IBA; IEA

GO term: interleukin-6 binding
Binding to interleukin-6.
Identifier: GO:0019981
Synonyms: IL-6 binding
Parent terms: is a growth factor binding; is a cytokine binding
